Disease: retinitis pigmentosa 84
Species: Homo sapiens
Database: GenCC gene-disease validity submissions
Identifier: MONDO:0032604

Genes (1):
- DHX38 (DEAH-box helicase 38): limited (autosomal recessive, Ambry Genetics); strong (autosomal recessive, Labcorp Genetics (formerly Invitae)) PMID:24737827 PMID:30208423; moderate (autosomal recessive, PanelApp Australia) PMID:24737827 PMID:30208423
